Organism: Xenopus tropicalis
Source: Gene Ontology annotations
Aspect: molecular function
Evidence codes: IBA biological aspect of ancestor; IEA electronic annotation

Genes annotated directly (5):
- tmsb4x (thymosin beta 4 X-linked): enables, IEA; IBA
- cobl (cordon-bleu WH2 repeat protein): enables, IEA; IBA
- tmsb10 (thymosin beta 10): enables, IEA
- tmsb15a (thymosin beta 15A): enables, IEA
- cobll1 (cordon-bleu WH2 repeat protein like 1): enables, IEA

Genes annotated directly: enables, IBA (5):
abitram, myl4, pfn4, twf1, twf2

GO term: actin monomer binding
Binding to monomeric actin, also known as G-actin.
Identifier: GO:0003785
Synonyms: G actin binding
Parent terms: is a actin binding
